spinocerebellar ataxia 44
Mus musculus, Alliance of Genome Resources disease annotations

An autosomal dominant cerebellar ataxia that has material basis in heterozygous mutation in the GRM1 gene on chromosome 6q24.

Identifier: DOID:0080286
Synonyms: SCA44
Parent terms: is a autosomal dominant cerebellar ataxia
Evidence codes: IEA electronic annotation

Associated genes (1):
- Grm1 (glutamate receptor, metabotropic 1): implicated via orthology, IEA based on GRM1 (Hsa)
